Organism: Rattus norvegicus
Source: Gene Ontology annotations
Aspect: biological process
Evidence codes: IDA direct assay; IMP mutant phenotype

Genes annotated directly (1):
- Cyp1a1 (cytochrome P450, family 1, subfamily a, polypeptide 1): involved in, IMP PMID:12914780; IDA PMID:15812643

GO term: dibenzo-p-dioxin catabolic process
The chemical reactions and pathways resulting in the breakdown of dibenzo-p-dioxin, a substance composed of two benzene rings linked by two ether bonds.
Identifier: GO:0019341
Synonyms: dibenzo-p-dioxin breakdown; dibenzo-p-dioxin catabolism; dibenzo-p-dioxin degradation
Parent terms: is a dibenzo-p-dioxin metabolic process; is a xenobiotic catabolic process; is a small molecule catabolic process
